Disease: acrodysostosis
Species: Homo sapiens
Database: GenCC gene-disease validity submissions
Identifier: MONDO:0019797

Genes (2):
- PDE4D (phosphodiesterase 4D): supportive (autosomal dominant, Orphanet) PMID:22464250 PMID:22464252
- PRKAR1A (protein kinase cAMP-dependent type I regulatory subunit alpha): supportive (autosomal dominant, Orphanet) PMID:21651393 PMID:22464250
